GO term: [methionine synthase] reductase (NADPH) activity
Species: Schizosaccharomyces pombe
Database: Gene Ontology annotations
Description: Catalysis of the reaction: [methionine synthase]-cob(II)alamin + NADPH + H+ + S-adenosyl methionine = [methionine synthase]-methylcob(I)alamin + S-adenosylhomocysteine + NADP+.
Identifier: GO:0030586
Synonyms: [methionine synthase]-cobalamin methyltransferase (cob(II)alamin reducing) activity
Parent terms: is a oxidoreductase activity, acting on metal ions, NAD or NADP as acceptor
Aspect: molecular function
Evidence codes: IBA biological aspect of ancestor

Genes annotated directly (2):
- SPOM_SPBC12C2.03C (methionine synthase reductase): enables, IBA
- SPOM_SPAC1783.01 (methionine synthase reductase): enables, IBA
